GO term: embryo implantation
Species: Mus musculus
Database: Gene Ontology annotations
Description: Attachment of the blastocyst to the uterine lining.
Identifier: GO:0007566
Synonyms: blastocyst implantation
Parent terms: is a reproductive process; part of multicellular organism development; part of female pregnancy
Child terms with annotated genes: trophoblast cell migration (8)
Aspect: biological process
Evidence codes: IC inferred by curator; IDA direct assay; IEA electronic annotation; IGI genetic interaction; IMP mutant phenotype; ISO sequence orthology; ISS sequence or structural similarity; TAS traceable author statement

Genes annotated directly (60):
- Polr1b (polymerase (RNA) I polypeptide B): acts upstream of or within, IMP PMID:18023416
- Fut7 (fucosyltransferase 7): involved in, ISS; ISO
- Tppp3 (tubulin polymerization-promoting protein family member 3): involved in, IMP PMID:29901777
- Zscan4b (zinc finger and SCAN domain containing 4B): acts upstream of or within, IMP PMID:17553482
- Ube2q1 (ubiquitin-conjugating enzyme E2Q family member 1): acts upstream of or within, IMP PMID:23108111
- Ddr1 (discoidin domain receptor family, member 1): acts upstream of or within, IMP PMID:11283268
- Pcsk5 (proprotein convertase subtilisin/kexin type 5): involved in, IMP PMID:15601911
- Ptgs2 (prostaglandin-endoperoxide synthase 2): acts upstream of or within, IMP PMID:10385625 | involved in, ISO
- Mirlet7b (microRNA let7b): acts upstream of or within, IDA PMID:18556655
- Nlrp5 (NLR family, pyrin domain containing 5): acts upstream of or within, IMP PMID:18804437
- Ubtfl1 (upstream binding transcription factor, RNA polymerase I-like 1): acts upstream of or within, IMP PMID:19915186
- Ooep (oocyte expressed protein): acts upstream of or within, IMP PMID:18804437
- Mmp2 (matrix metallopeptidase 2): acts upstream of or within, IDA PMID:18556655 | involved in, IEA
- Errfi1 (ERBB receptor feedback inhibitor 1): acts upstream of or within, IMP PMID:20018910
- Ints1 (integrator complex subunit 1): acts upstream of or within, IMP PMID:16807365
- Mirlet7d (microRNA let7d): acts upstream of or within, IDA PMID:18556655
- Mirlet7c-2 (microRNA let7c-2): acts upstream of or within, IDA PMID:18556655
- Pzp2 (PZP alpha-2-macroglobulin like 2): acts upstream of or within, IGI with Mug1 PMID:14580373
- Vmp1 (vacuole membrane protein 1): acts upstream of or within, IDA PMID:18556655
- Aplf (aprataxin and PNKP like factor): involved in, IMP PMID:33277378
- Mir143 (microRNA 143): acts upstream of or within, IDA PMID:18556655
- Prdm14 (PR domain containing 14): acts upstream of or within, IMP PMID:24268575
- Emp2 (epithelial membrane protein 2): involved in, IMP PMID:16487956; IEA; ISO
- Fkbp4 (FK506 binding protein 4): acts upstream of or within, IMP PMID:17142810
- Prss29 (serine protease 29): acts upstream of or within, IGI with Prss28 PMID:17156484
- Cdh1 (cadherin 1): involved in, IMP PMID:22378759
- Stx2 (syntaxin 2): acts upstream of or within, IC PMID:15685636
- Calca (calcitonin/calcitonin-related polypeptide, alpha): involved in, ISO
- Arid1a (AT-rich interaction domain 1A): acts upstream of or within, IMP PMID:18448678
- H2-Q7 (histocompatibility 2, Q region locus 7): acts upstream of or within, IDA PMID:10208972
- Rxra (retinoid X receptor alpha): acts upstream of or within, IGI with Rxrb PMID:9892670
- Mirlet7c-1 (microRNA let7c-1): acts upstream of or within, IDA PMID:18556655
- Mst1 (macrophage stimulating 1 (hepatocyte growth factor-like)): acts upstream of or within, IDA PMID:12606483
- Epo (erythropoietin): acts upstream of or within, IDA PMID:17300687
- Grn (granulin): acts upstream of or within, IDA PMID:15901638
- A1cf (APOBEC1 complementation factor): acts upstream of or within, IMP PMID:16055734
- Mir20a (microRNA 20a): acts upstream of or within, IDA PMID:18556655
- Hmx3 (H6 homeobox 3): acts upstream of or within, IMP PMID:9435283
- Klf9 (Kruppel-like transcription factor 9): acts upstream of or within, IDA PMID:15117941
- Ppard (peroxisome proliferator activator receptor delta): acts upstream of or within, IDA PMID:10385625 | involved in, TAS PMID:10754535; TAS PMID:15001550; IEA
- Atr (ataxia telangiectasia and Rad3 related): acts upstream of or within, IMP PMID:10691732
- Mmp9 (matrix metallopeptidase 9): acts upstream of or within, IDA PMID:18556655 | involved in, IEA
- Mirlet7a-1 (microRNA let7a-1): acts upstream of or within, IDA PMID:18556655
- Lif (leukemia inhibitory factor): acts upstream of or within, IDA PMID:1522892; IMP PMID:1522892 | involved in, IDA PMID:1522892; IDA PMID:16452727
- Mirlet7a-2 (microRNA let7a-2): acts upstream of or within, IDA PMID:18556655
- Mug1 (murinoglobulin 1): acts upstream of or within, IGI with Pzp2 PMID:14580373
- Ptgis (prostaglandin I2 (prostacyclin) synthase): acts upstream of or within, IDA PMID:10385625
- Trim28 (tripartite motif-containing 28): acts upstream of or within, IMP PMID:22442485
- Mir26a-1 (microRNA 26a-1): acts upstream of or within, IDA PMID:18556655
- Sod1 (superoxide dismutase 1, soluble): acts upstream of or within, IMP PMID:9516486
- Lamb1 (laminin B1): acts upstream of or within, IMP PMID:15102706
- Acod1 (aconitate decarboxylase 1): involved in, IMP PMID:14500577
- Exoc1 (exocyst complex component 1): acts upstream of or within, IMP PMID:26346620
- Tead4 (TEA domain family member 4): acts upstream of or within, IMP PMID:18083014
- Reck (reversion-inducing-cysteine-rich protein with kazal motifs): acts upstream of or within, IDA PMID:18556655
- Prss28 (serine protease 28): acts upstream of or within, IMP PMID:11425330; IGI with Prss29 PMID:17156484
- Mir26a-2 (microRNA 26a-2): acts upstream of or within, IDA PMID:18556655
- Il11ra1 (interleukin 11 receptor subunit alpha 1): involved in, ISO
- Ggn (gametogenetin): acts upstream of or within, IMP PMID:23451117
- Il11ra2 (interleukin 11 receptor subunit alpha 2): involved in, ISO

Genes annotated directly: involved in, IEA (6):
Bsg, Cst3, Fbln1, Itgb3, Stc1, Stc2

Further genes annotated to more specific terms (7):
Acvr2b, Gab3, Itgb4, Mstn, Smad2, Smad3, Tgfbr1
